# head morphogenesis

Organism: Canis lupus familiaris
Source: Gene Ontology annotations
Aspect: biological process
Evidence codes: IEA electronic annotation

The process in which the anatomical structures of the head are generated and organized. The head is the anterior-most division of the body.

Genes annotated directly (3):
- ANKRD11 (ankyrin repeat domain containing 11): involved in, IEA
- ATP6AP2 (ATPase H+ transporting accessory protein 2): involved in, IEA
- STRA6 (signaling receptor and transporter of retinol STRA6): involved in, IEA

Further genes annotated to more specific terms (9):
CRISPLD1 CRISPLD2 EP300 MSX1 NIPBL PRICKLE1 TGFB1 TGFB2 TGFB3

Identifier: GO:0060323
Parent terms: is a anatomical structure morphogenesis; part of body morphogenesis; part of head development
Child terms with annotated genes: face morphogenesis (10)
